Gene list: Ochoa syndrome
Species: Homo sapiens
Database: Enrichr library Rare Diseases AutoRIF Gene Lists
Set type: genes associated with a disease
Resource: https://amp.pharm.mssm.edu/geneshot/

Genes (19):
- STS (steroid sulfatase)
- TP63 (tumor protein p63)
- CNNM1 (cyclin and CBS domain divalent metal cation transport mediator 1)
- CNNM4 (cyclin and CBS domain divalent metal cation transport mediator 4)
- LRIG2 (leucine rich repeats and immunoglobulin like domains 2)
- GOT1 (glutamic-oxaloacetic transaminase 1)
- HNF1B (HNF1 homeobox B)
- FGF2 (fibroblast growth factor 2)
- ACTA2 (actin alpha 2, smooth muscle)
- HPSE2 (heparanase 2 (inactive))
- HPSE (heparanase)
- MELK (maternal embryonic leucine zipper kinase)
- LIG4 (DNA ligase 4)
- CIC (capicua transcriptional repressor)
- REN (renin)
- CHRM3 (cholinergic receptor muscarinic 3)
- CBS (cystathionine beta-synthase)
- PVR (PVR cell adhesion molecule)
- CNNM2 (cyclin and CBS domain divalent metal cation transport mediator 2)
